GO term: intracellular monoatomic cation homeostasis
Species: Dictyostelium discoideum
Database: Gene Ontology annotations
Description: A homeostatic process involved in the maintenance of a steady state level of monoatomic cations within a cell. Monatomic cations (also called simple cations) are cations consisting of exactly one atom.
Identifier: GO:0030003
Synonyms: cellular monoatomic cation homeostasis
Parent terms: is a intracellular monoatomic ion homeostasis; is a monoatomic cation homeostasis
Child terms with annotated genes: intracellular calcium ion homeostasis (13); intracellular iron ion homeostasis (11); intracellular zinc ion homeostasis (3); intracellular sodium ion homeostasis (2); intracellular magnesium ion homeostasis (3); intracellular potassium ion homeostasis (3); intracellular manganese ion homeostasis (5); regulation of intracellular pH (27)
Aspect: biological process
Evidence codes: IEA electronic annotation

Genes annotated directly (2):
- lvsA (BEACH domain-containing protein): involved in, IEA
- lvsB (BEACH domain-containing protein): involved in, IEA

Further genes annotated to more specific terms (60):
- abcB5 (ABC transporter B family protein)
- abcG18 (ABC transporter G family protein)
- abcG2 (ABC transporter G family protein)
- aco1 (aconitate hydratase)
- CAX1 (DUF307 family protein)
- ctaA (hypothetical protein)
- DDB_G0267924 (Na+/K+ ATPase)
- DDB_G0267948 (hypothetical protein)
- DDB_G0269332 (cation diffusion facilitator family protein)
- DDB_G0270284 (DOMON domain-containing protein)
- DDB_G0273483 (hypothetical protein)
- DDB_G0273537 (hypothetical protein)
- DDB_G0274331 (vacuolar ATP synthase subunit D)
- DDB_G0274723 (hypothetical protein)
- DDB_G0275555 (glutaredoxin family protein)
- DDB_G0275815 (natural resistance-associated macrophage protein)
- DDB_G0277181 (hypothetical protein)
- DDB_G0278047 (hypothetical protein)
- DDB_G0278609 (hypothetical protein)
- DDB_G0279437 (DOMON domain-containing protein)
- DDB_G0280235 (DUF1682 family protein)
- DDB_G0281489 (hypothetical protein)
- DDB_G0281877 (hypothetical protein)
- DDB_G0282067 (cation diffusion facilitator family protein)
- DDB_G0283003 (hypothetical protein)
- DDB_G0283271 (DOMON related domain-containing protein)
- DDB_G0283355 (hypothetical protein)
- DDB_G0283855 (hypothetical protein)
- DDB_G0286043 (hypothetical protein)
- DDB_G0286429 (hypothetical protein)
- DDB_G0286639 (hypothetical protein)
- DDB_G0287825 (hypothetical protein)
- DDB_G0288569 (hypothetical protein)
- DDB_G0289707 (DUF125 family protein)
- DDB_G0289715 (hypothetical protein)
- DDB_G0290027 (bolA family protein)
- DDB_G0291141 (cation diffusion facilitator family protein)
- DDB_G0291275 (hypothetical protein)
- DDB_G0291384 (hypothetical protein)
- DDB_G0292412 (cation transporter)
- DDB_G0292878 (hypothetical protein)
- dymA (dynamin like protein)
- fxn (hypothetical protein)
- ionA (ATPase, P-type cation exchange, alpha subunit)
- lmpA (lysosomal integral membrane glycoprotein)
- myoB (class I myosin)
- nhe1 (Na-H exchanger)
- nramp1 (natural resistance-associated macrophage protein)
- nxnA (annexin VII)
- patB (P-type ATPase)
- phg1a (TM9 protein A)
- pip5k3 (1-phosphatidylinositol-3-phosphate 5-kinase)
- racH (Rho GTPase)
- rtoA (hypothetical protein)
- selk (selenoprotein K)
- vatB (vacuolar H+ ATPase B subunit)
- vatD-1 (vacuolar ATPase subunit DVA41)
- vatD-2 (vacuolar ATPase subunit DVA41)
- vatH (vacuolar ATP synthase subunit H)
- vatM (vacuolar ATPase transmembrane subunit)
